Organism: Homo sapiens
Source: ChEA3 tissue library, hematopoietic
Content: genes co-expressed with the factor in samples of this tissue

Co-expressed genes (300):
ITGAM, VSIR, EFHD2, SPI1, MYO1F, FMNL1, ITGB2, RNF166, JUNB, FOSL2, PNPLA2, CCDC88B, ARRB2, CYBA, ARL8A, STX11, ARHGAP4, AP5B1, PREX1, SUN2, PPP1R15A, APOBR, CORO1A, MCL1, ZBTB7B,
S100A9, GRK6, KLF13, ARHGAP45, GMIP, THEMIS2, GRK2, NBEAL2, CFP, GRN, PTGER4, OSCAR, EMB, GAS7, ZC3H12A, TMEM170B, HK3, SIRPA, ZYX, VIM, ELF4, HLA-B, FBRS, ADGRG3, ANXA1,
BCL6, TLR4, PLEKHO2, LTB4R2, MID1IP1, H1-10, CHMP4B, HLA-C, AC093162.5, EMILIN2, CTD-3214H19.16, TCIRG1, GFI1, IRS2, CSRNP1, MAN2B1, RAB5C, TRIB1, FUT4, LRCH4, ITPRIP, DENND3, TLR2, MBD6, IVNS1ABP,
MYH9, NPEPL1, ARHGEF1, FCN1, INPPL1, HLA-A, GNAI2, SLC75A1, KLF6, PLPPR2, PLEKHM2, CSTA, AC006946.12, NFAM1, TGOLN2, SBNO2, ADAM8, TMEM89, JDP2, DGKZ, RFLNB, PTPRJ, CSGALNACT2, WAS, S100A8,
MRTFA, LASP1, MAPKAPK2, FURIN, ARHGAP30, CTSD, SSH3, IMPDH1, AHR, IER2, ADGRE5, PRAM1, FLNA, ANAPC2, RP11-379K17.9, SLC15A3, NADK, MIDN, ATXN7L3, VASP, RIN3, LYZ, CTSZ, FCAR, STAC3,
LTF, RELT, CHPF2, SRGN, ITSN2, GRINA, PIM3, KLF2, UNC93B1, ACSL1, SLC6A6, PFKFB3, EHD1, FGR, OGFR, CITED2, MARK2, SNX18, LCN2, USF2, RASAL3, ATG16L2, TSPO, KCNQ1, PBX2,
B4GALT5, FRAT1, MYO1G, ZFP36, ARG1, BRD2, SH3BP1, ACAP3, UBTD1, NCF2, CLASRP, CYBB, ARAP1, PARP10, PLXNB2, CLCN7, NCF1C, ANKRD13D, GSN, MEF2D, AL513122.1, PER1, S100P, RP11-262H14.5, ETS2,
RP3-431A14.4, CSF3R, GAA, TSC22D4, ABHD17A, DUSP1, OS9, PITPNM1, TNFAIP3, RILPL2, LIMD2, HDAC10, PPP1R18, AHNAK, MAPK8IP3, CARD9, FCGR1BP, ACADVL, MYO9B, RAB44, PELI1, DCAF15, CCNL1, CSHL1, SOCS3,
TYK2, CEBPD, CSH2, ULK1, APLP2, PPP1R15B, AC018634.9, CARD19, OTUD1, TCF3P1, SLC38A10, RHOB, PLCB2, KCNAB2, KIF21B, VN1R9P, GH2, HNRNPL, MYO15B, SNRPGP6, RASGRP2, H2AC3P, SNRPCP1, KB-1247B1.1, STIMATE-MUSTN1,
BST1, TEPSIN, PIWIL4, SOD2P1, SH3BP5L, MAFB, KRTAP10-5, TMEM259, MXD1, IGHVIII-5-2, OR52E3P, RP11-468N14.12, ZDHHC18, MTCO1P21, RP11-359P14.3, ZNF467, CIC, RP11-140C18.2, RP11-296I10.5, RP11-882I15.1, DOCK2, CDKN2D, NUP210P1, H2AB2, NAPRT,
CSH1, LENG8, RNASET2, OR6C74, ARHGAP33, USP19, PTK2B, BTG1, RP4-799G3.2, TP53INP2, NOS2P1, PXN, SIPA1, RETN, MMP9, LAPTM5, ANXA11, RP11-175M2.1, RP1-229K20.5, RAB35, MTCO1P45, TKT, PGAM1P2, CORO7, SF1,
CLEC4D, PGR, SH3BP2, MMP25, CH17-296N19.1, REXO1, LCP1, BTG2, FHIP1B, PI4KA, AADAC, CDY22P, RP5-966M1.6, PLBD1, SLC9A8, PPP1R12C, RPS6KA4, BPI, IFFO2, CFD, BCL3, RAP1GAP2, DDX39B, DYSF, RPL23AP68

Transcription factor: HLX (H2.0 like homeobox)
